Organism: Homo sapiens
Source: Harmonizome dataset Allen Brain Atlas Adult Human Brain Tissue Gene Expression Profiles
Set type: tissue
Association: gene-tissue associations by differential expression of gene across tissues
Measurement: gene expression by microarray

High expression (1640):
RPS19, TMEM256, RPS28, LILRB4, MT1X, MT1H, MYO1F, RPS16, CD53, UBA52, CYTH4, FKRP, RPLP2, PPP2R5A, WDFY4, GPR34, FTL, SNHG32, FAU, CCND1, APBB1IP, MNDA, ITGAX, AZGP1, AKR7L,
RPS14, MT1L, MT1B, NCF1C, FCGR3A, SDS, CX3CR1, MT1G, HCLS1, HHATL, HK2, PEBP4, ERBIN, HVCN1, ADAP2, APOC1, CRYL1, S100A13, RPS29, RGS10, PLGRKT, EVI2B, LST1, TRAF3IP3, PYGL,
RPS27, ANGPTL4, RPL23AP82, C1QA, RPS20, ACSM5, FERMT1, IGSF6, NLRC4, P2RY13, CPS1, RUNX1, DOCK8, APOE, LINC02716, RASAL3, ADAM28, SLC2A4, ITGAM, TLR4, DHRS9, PTAFR, P2RY12, THBS4, TP53TG1,
GMFG, TLR6, ALG8, MT1A, AIF1, HADHB, S100A1, LAT2, MILR1, VAMP8, RPL23A, SLC6A3, LY86, HPGDS, NTSR2, ALDH1A1, PFDN5, CTSS, SCAMP2, RPL32, OMA1, SIGLEC11, MT1E, AKR7A2, SAMSN1,
IL18, TAX1BP3, FIRRE, RNASET2, IFI16, ANKIB1, ARMH3, GANC, LPAR6, MT2A, LOC646890, RPL30, ACY3, CHST6, CPQ, PIR, TST, TSC22D4, LEPROT, HAVCR2, PHGDH, FIBIN, OLR1, KLRC3, RPL39,
AGA, RPL38, RPL37, RHOBTB3, AKR7A3, FXYD4, CHMP4A, LRMDA, LOC728533, BOLA2, MPEG1, CCR1, ABHD5, AOAH, ACAA1, C1QC, HSDL2, CD84, LAMA4, SGK1, CPB1, MAPRE1, SELPLG, FCGR1BP, OR1D5,
BEST1, SNX31, RPL37A, SEPTIN2, SYK, TFEC, C3, SLCO1A2, PDK4, SNAPIN, TYROBP, METTL8, SLC2A5, ITPKB, MYH15, TPT1P9, GIMAP4, PTRHD1, RGS18, KIAA1755, UXT, RGCC, DENND5A, FYB1, TCEA3,
SOWAHD, DICER1, BLOC1S1, RPS25, ADORA3, ITGB7, LINC01554, SLC29A3, CYFIP1, LHFPL2, MYOT, CLEC17A, TMEM164, RPS6, SERPINA3, CISD3, FMO5, NEK3, CCDC167, TMEM219, SETD9, APOM, BLNK, LCP2, DMRTC2,
CD68, RGL3, ERBB2, SWSAP1, SLC24A1, AP3B1, LIMCH1, NENF, CALCOCO2, ABCA1, IFNGR1, SH3D19, CYTIP, VRK2, TLCD5, CLEC9A, CHI3L1, SQOR, TLR1, FOXN2, CYB5R2, TBC1D15, CD81, UBA7, TMEM170A,
C1QB, CSRP1, HEPH, RPLP1, EMC2, TIPE2, OR7E156P, MATN2, GAS5, CSF2RA, RFXANK, C1orf122, MT1F, SUSD3, CTNNA1, CPS1-IT1, PDE6B, MRPL53, ZFYVE16, TAF10, FBXO7, SLC25A28, SIGLEC8, PDCL3, MAP4K5,
CDC14C, KAT2B, SPATA1, SUMF2, SDC1, ARHGAP45, CSF1R, TWF1, HLA-DMA, ATG4C, DHRS3, HCK, PPFIBP2, TMEM229A, LACC1, C1orf54, PTPMT1, CH25H, DHRSX, EFHD1, TMCC3, GAL3ST4, LMNA, LOC100270746, RNF181,
ARRDC2, USP31, MFRP, RPS18, DOK1, CFH, CSAG1, SNHG5, ITPRIPL2, LAPTM5, AMPD3, GGTA1P, PRR18, LGALS9C, DIMT1, RNASEH2C, SOX9-AS1, PTTG1IP, A1BG, CCNB3, PLCD1, DBNDD2, TIMMDC1, OR8B8, ELF4,
LACTB2, SNX18, FRYL, TALDO1, APIP, CIB1, TNFAIP6, LOC642441, ST6GALNAC2, KRCC1, CASP1, RNASE6, MAGT1, POC1B, FAM221A, LPAR1, MT1M, PTPRC, MVP, ACSS3, POMP, CMKLR1, MYLIP, TREM2, ALDH4A1,
THBS2, MOCS1, PAIP2B, RPL28, TNS2, SPATA6, ZAR1, SNX19, SGK3, COL4A5, POLD4, RIN3, FMNL2, CCL3, ADI1, TSGA10, SLC25A35, RNF135, LAMP2, OR7E24, BMP2K, CCT6B, LIPA, LAMTOR4, CDK2AP1,
RNF141, RPL19, PLEK, PSTPIP1, MAP7, APOC2, S100B, PTP4A2, RCBTB2, TMEM179B, ADRB2, SHTN1, SCRG1, SFT2D1, FTCDNL1, SNX29, MYLK, MDM4, GRAMD2B, KIF26B, RPS17, BIN2, RHOC, PLXNB1, DERA,
CYP4F11, IL6ST, RAB9A, WDR45B, GPRC5B, TLR2, FGD4, TAGAP, ADM, CDH19, TMBIM1, LITAF, COL9A2, CTNNA3, LAP3, HLA-DMB, SSPN, GPBP1L1, RAB32, SUCLG2, CHST14, LOC100131564, SH3GL3, GAB3, TENT2,
CBR1, TCFL5, MYO6, SAP30, EFCAB14, TMEM134, APOD, MTURN, POPDC1, AQP1, JAM3, SERF2, ENPP4, UFL1, STAMBP, DOCK10, ABHD1, ACADS, DICER1-AS1, AASS, CD302, WDFY2, FOXN3-AS1, ZBED3, MRPL19,
LINC03122, TCF12, ANXA4, TRIM22, RIDA, RHNO1, RHOU, BTBD16, PLAAT3, KLHL32, PRRG1, TJP2, ZNF705A, BCAR3, GAB2, NHLRC3, TMC8, ZNF717, SLC14A1, P2RX7, FAM107B, GAB1, DAZAP2, SHC4, PTGDS,
PSME3IP1, FAM228B, RHOB, HSD11B1, PLEKHB1, ANP32B, OR7E36P, S100A16, GLIPR2, ARHGAP42, DMAC2L, ACACB, GSTZ1, TMEM220, CCDC50, NSMCE1, ATL3, FIS1, S100A2, RBPJ, ALOX5AP, SMOX, IRAK4, SNX6, H2AC19,
FCGR2B, TASL, LINC00320, FAM225B, ANKHD1-EIF4EBP3, SP110, RHBDD1, MAN2B1, GOLGA7, NCBP3, GABARAP, PSAT1, CMTM5, VAMP3, SPG11, MGME1, NUDT16, EP400P1, IL13RA1, ARHGAP21, NEMP2, VNN2, EMG1, FGD3, NOC3L,
TMEM144, BHLHE41, BAZ1A, TPT1, TMEM59, KIF6, EIF4EBP1, DOCK1, NMI, DPYD, GPIHBP1, POLR2G, IL6R, KCTD18, PGGHG, CA2, HEBP1, RO60, PXDC1, GNAI1, EFCAB11, HADHA, CYP4F12, NDRG1, ABCC11,
ANKRD44, EBI3, CYTL1, OLFML3, RHOG, RPS27L, PDE8A, DIP2B, AAMDC, OARD1, PMP22, TXNIP, ACADM, NFKBIA, SREBF1, ARHGAP22, GLDN, ANP32BP1, TJP1, CCDC15, C18orf54, HAUS6, IFITM2, COL9A3, CPOX,
SASH1, ZNF24, ZCCHC24, ACAA2, TRIP6, KLRC4, NPC2, PIK3C3, SLC25A13, ARHGDIB, LILRB3, OTULINL, RAB9BP1, PAOX, MAP4K4, ARHGAP15, GAMT, DEPDC7, CD82, ANKRD40, CLEC7A, RARRES2, CST5, OSBPL11, SIX1,
CLCA4, DDR2, TGFB1, HIBADH, TCEA1, CLDND1, IRAK3, ACTMAP, CD9, CPED1, CPM, CRYAB, CPPED1, PRRX1, PARP1, CYP27A1, PLAAT4, PTPN11, ADSS1, EMP3, ATP13A4, FCGR2A, C1orf198, GPSM2, ERAP2,
CD109, DST, CEBPA, ENTPD1, KLHL4, GALNT15, TAPT1-AS1, PDPN, PSEN1, TMEM50A, CYBC1, H2AC7, RTF2, RNF125, TMEM258, ARAP2, TARP, ANG, PLIN3, KIF5B, ERLN, RBP7, TMEM9B, CABCOCO1, ITGA2,
HCST, NUDCD2, REEP3, PKP4, MS4A7, FAH, HMOX1, ZNF621, SLAIN1, PKD1L2, HSD17B8, ESF1, CRTAP, RNASE1, WNK1, RNF130, UQCR11, TMT1A, MUSTN1, APOBEC3G, LYL1, PATL2, PSRC1, LRRCC1, MS4A6A,
CCNI2, SDCCAG8, JPX, LPXN, ITGB4, MAN2A1, SIPA1, FIRRM, TMEM86A, CBFB, RPL29, MIR17HG, UBE2F, TP53INP2, SAR1B, SRD5A3, NXT2, WASF2, AK2, SH3GLB1, INPP1, DISC1, CNMD, FXYD1, PPP2R3A,
KMT2C, NCAPG, TNFRSF1A, SYNE3, DDR1, KEAP1, UACA, RAP2C, PDCL3P4, MS4A15, DLG1, PIEZO2, ABI3, SLC35D2, SP140L, MEGF10, ITGB5, AGMO, LTBP1, LOC645195, RHBDL2, SEMA4D, ST13P4, CDC14B, FBXO32,
EFEMP1, NOL8, VCF2, FLJ44635, ADIPOR2, RHOA, NDRG2, SEC11A, FUT8, LILRB1, ZDHHC20, H2AC11, PRAM1, COL9A1, TMEM235, PADI6, MYOM1, CLNS1A, NCAM1, ENTREP1, PRDX4, MRO, ZKSCAN1, CCR5, GALNT6,
GCA, SLC9A9, CTSL, EGLN3, C1orf56, RUBCNL, SLC39A11, CYP7B1, LRIG3, ZMAT1, INTS13, PGGT1B, RNF13, GLIPR1L2, PACSIN3, KDR, SNX30, ASPA, ZEB2, CIAO2B, RDX, ZNF708, RPS9, NPL, CTSO,
TMEM273, BBX, PDE1C, PEX11G, ALDOB, CDC73, ITGAE, SLF2, ADPRH, LHPP, GNA12, SCGB1D1, NCKAP5, SCIN, MID1IP1, MS4A6E, SLC19A1, ABHD17B, CHRAC1, MYO9B, RPS13, ZFP36L2, ERLIN2, HSPA2, KLHL27,
PTPRZ1, DAD1, SLC44A1, SSR4, EFNA1, LINC00261, RIN2, ERMN, FCGR1A, DAPK2, PPARA, MATN1-AS1, MPL, USP40, CD300C, RFC1, AK3, NIBAN1, TMEM165, PAWR, COLEC12, CYBB, C19orf18, CLDN1, BATF,
ACTL6A, SLC12A2, SFR1, CALD1, RPL35, TMEM230, UBE2J1, N4BP2L2, MAL, LRP2, UFSP2, HNMT, PLEKHG3, ZNF217, PLPP3, TNFRSF13C, TRIM56, IL1B, CKLF, MPST, LINC00174, WIPF1, RAB7B, NPC1, TMED7,
ERI2, SOX10, NDUFAF8, EIF2D, C21orf91, YIF1A, RPSAP52, CCP110, FAXDC2, FOLH1, HAND2, RECQL5, SPCS3, SMARCC1, PHLDB1, RPSA, KCNN3, GM2A, CCDC88A, XRCC4, PRKCQ-AS1, DYNC1LI2, COMT, CDK5RAP2, TMEM98,
TGFB3, LYPLAL1, CNTNAP4, P2RY6, CD33, ARHGEF6, TMEM125, CARF, CMC4, OPALIN, RNF213, NBR1, PIGM, PHYHD1, RAD51B, TET2, RAB29, KCNH8, PIP4K2A, ANLN, IFI30, TBC1D12, RPS12, PNMT, GINM1,
IL1R1, SPAG9, LILRA4, RPL13A, HEYL, SEMA3B, PHACTR3, SMOC1, TP53I13, SLC7A7, LOC729305, REST, PXK, CP, CCSER2, DHRS4, MYBPH, UEVLD, RPSAP15, UGGT1, MIR9-1HG, THEMIS2, TULP4, MOSPD2, MACF1,
BLID, LPCAT2, CDK19, CAPG, GRHPR, TLR7, ACAD11, YES1, SERINC5, SLC9B1, TP53INP1, FOLH1B, RCBTB1, EN1, TRIM16L, MOB1A, TNC, DNAJC1, EEF1B2, LOC100131294, SPX, ENDOD1, ADHFE1, NPHP3, ROM1,
TMX1, PBXIP1, AGT, CRISPLD1, NQO1, AHSA2P, SP140, WSB1, LOC339803, CAPN3, RASSF4, HPS5, SPG21, RAB13, NRBP2, FGF1, H2AJ, RFTN2, SYPL1, ALG11, TCP11L2, TTLL7, SGCD, ARSA, IQCK,
PDE4B, SERPINB6, MVB12B, SYTL4, HEPACAM, FRK, CD74, TMEM38B, ARHGEF10, RIMOC1, NINJ2, ADAMTS4, MMS22L, AHNAK, PTPN6, MGMT, PAQR6, POGK, TUT7, CPT2, SYNGR2, CERS2, HMGB2, NUPR1, SWI5,
GCFC2, PDE11A, EPB41L2, C10orf90, AMER2, CAT, SECISBP2L, LOH12CR2, LDLRAD4, GPM6B, SLC44A2, PGPEP1, ASPRV1, MGC16275, CERS1, SNTA1, LTC4S, ABCA6, ATG3, SLC5A11, ENOPH1, RNH1, TMEM176B, KLHL6, TSPAN8,
KICS2, ADGRE5, CTNS, SELENOF, CENPQ, RPSAP9, PLEKHG4, TMCO4, CYP4V2, NUDT1, CHI3L2, DDT, WWP2, MOB3B, CUTC, MAX, GPX1, PTPN13, EFS, STXBP3, ST8SIA6, DTNA, CLK1, OR2Y1, CHCHD5,
ETFB, NECAP2, ZNF619, NFE2L2, CLIC4, KIF13B, ADARB2, POLR2M, UAP1L1, TFF3, SGPL1, TNFRSF10B, IRAG1, ACSL1, LOC145783, LRIG1, RABEP1, RNF144B, CCDC8, HLA-DPB1, MRPS16, METRN, HLA-DOA, GADD45B, IFIT2,
NPCDR1, SMIM7, SEPTIN10, ATOX1, HIF3A, ALDH7A1, TOR1AIP1, C11orf65, OMD, GPR183, SLC6A13, LANCL1, PAAF1, KTN1, PRSS36, CD86, MTFR1, CA14, SPOCK3, MCM7, RBP1, TCEANC2, CCNE2, ICAM3, PARP14,
SIGLEC10, TRIP12, BKGD, PRDX1, STRADB, RAP1A, STPG2, IP6K3, PSMB10, SPECC1, CD48, SAMD8, HLA-DRA, CNN3, PHLPP1, PCCB, TRAPPC10, CST3, ARAP1, ZDHHC9, SEPSECS, CARD8, CCDC159, IGSF11, TDRD7,
RNF114, SHISA3, CXCL16, LY96, IL17RB, GNAI3, TMEM87A, FOXO4, B3GNT9, HLA-DPA1, PAQR4, RBPJP6, ACSBG1, TAPBPL, MOG, MOBP, TMEM64, FKBP5, PADI2, TSEN15, COPZ2, BBOX1, CD63, GTF2F2, CATSPERT,
P3H2, ARHGEF1, PCSK6, CDIPTOSP, PBLD, CCNK, RPL27, IWS1, WBP1, BACE1, SEPTIN4, KANK1, FAM111A, CFTR, HINT3, RAB31, ADGRE2, DNM2, RRN3P2, RIOX2, TPP1, NFATC1, CREB5, SPOPL, TMC6,
ATP10B, TRIM34, ATP6V0E1, PRTFDC1, FRMD4B, DTD2, SFRP4, CTSV, TMTC4, CSE1L, LILRB2, PSMB8, NCAPH, TSPAN15, ACP6, SURF1, BNIP2, SOD3, USP32, CD4, HHEX, LAIR1, HPSE2, MYO1D, RPL36A,
H2AC15, TMEM139, WDR83OS, GATM, MYOF, HHIP, ANKRD13A, VSTM4, GCLC, PRR5L, PREX1, SLC6A12, RHBDF2, HPN, FYCO1, SYNM, HLA-E, ARHGAP19, MKRN3, POU3F2, GXYLT2, PLXNB3, PLPP2, BBS2, TGFBR2,
CLEC2D, HIP1, GIMAP1, ARHGAP17, UPB1, HLA-DRB1, SERPINB1, SAT1, VEZF1, C5, LOC647030, FERMT2, TLR3, SLC13A3, STAG3, LTBR, PLCG2, IDH2, LDB3, OLIG1, SERTAD4-AS1, ZBTB37, LPP, SOX2-OT, FGFR2,
H2AC17, DDC, SLC31A2, PSME4, PLBD1, CEP104, PLA2G4C, TRAF3IP2, ADAM10, NAPSB, LIFR, DNAH9, DTX3L, MFAP3L, PYCR2, PABIR2, APH1B, RACGAP1, CMC2, MED14, DYNC1I2, ALYREF, DIPK1C, ERBB3, CHADL,
PLCD3, RBM42, RFFL, BAG1, CCL2, KCNE5, HEATR5A, OLIG2, CDK18, HS1BP3, TTYH2, MIEN1, ZNF326, ITPRID2, TMEM176A, CCN5, ZHX2, IL17RA, RGS5, LRP10, QKI, PTK2, RTKN, CREB3L2, ETFBKMT,
SH3TC2, GSN, PLPP1, CC2D2B, FCGR3B, LOC389033, LZTS2, ENPP6, DOCK5, ADIRF, POMGNT1, RHBDF1, AKAP19, ACP5, C14orf93, IL4I1, DERL2, RASSF2, DNAJC3, IRF8, PPP1R14A, TPT1P4, H2BC3, ACSS1, SNX1,
TRIL, PAQR8, SPPL2A, SPPL2C, RPS15A, IFITM3, LOC100131170, DYNC1I2P1, TMPRSS5, P2RY14, BBIP1, CNP, ZSCAN29, MTMR10, ANXA5, SDC4, NPNT, TANK, SLC25A20, WDFY3-AS2, LOC440181, IFT88, NFATC2, RPL31, ZNF664,
DYNLT1, MYO1A, APBB2, DRC8, PRKCQ, CD37, PIGN, MBOAT2, PACC1, SEC22C, PCED1B, CNN2, GUSBP2, CHKA, PCBD2, CYBRD1, LZIC, SH3BGRL, TSPAN6, TRAK2, CFHR3, UVRAG, MTTP, FER, APPL2,
GALC, TFEB, ABCA8, TH, TMEM168, PLTP, ECE1, B2M, FMO4, LOC100130691, FOXA2, EVI2A, CCDC121, TJAP1, SRL, NCOA4, ACYP2, ELOVL1, C11orf71, SALL1, TRIM59, BTBD8, WASHC3, PRELID3B, FAM225A,
CARNS1, SLC35B2, HSD17B3, PICALM, CDNF, CKMT2, HLA-DRB5, CCDC102B, NUDT13, HAPLN2, SVIP, USH1C, PCLAF, ACTL8, S100A11, SERPINE2, DENND2A, PTGR2, TMEM116, SNX29P2, TWSG1, GASK1B, HEMK2, PTPRH, TLR5,
TMEM35B, LOC728819, HSD17B10, SLC18A2, FAM149B1, GTF3C6, YAP1, SPARC, CMTM3, H2BC12, TMTC2, MS4A4A, PLIN2, SIRT2, TIMM8B, LOC441454, ITGB3BP, MAPKAPK3, ZNF691, ANAPC5, MIF4GD, TLR10, HLA-C, SAMD9L, AGPAT4,
INPP5D, ARSI, SLC6A9, SLC35A2, SESTD1, TRPV3, PIPOX, LOC149351, MKLN1, AIF1L, PPP1R3G, ETFA, ASB5, CHP2, MPC1, IKZF5, GNA13, SLC6A10P, MTMR2, SLC15A3, UTP20, H2AC6, WWC3, ARL6IP6, AGBL5,
CD248, YIPF6, CCDC90B, CD22, SS18, SOCS6, LCP1, GEMIN8, PRKD3, CYBA, EDNRA, SSR3, SLC9B1P1, SILC1, RBPMS, ZNF480, C9orf85, STK3, THAP9, RTTN, PLAT, POLR3GL, RAI14, PLS3, PLA2G12A,
SCARB2, BAMBI, ZWILCH, PSMB9, LGI4, RASL12, GBP2, TMEM63A, TMC7, FEZ1, LINC01001, LIMK2, HLA-DRB4, SNAP23, LRRC32, TMEM171, HDAC11, GINS3, STX7, KRTAP5-4, RTP4, PLD1, CTTNBP2, ITGB2, ARL13B,
FHL5, LRRC1, ATIC, CASP5, ST6GALNAC3, TP53TG5, MXRA8, SCCPDH, ROMO1, TTLL4, SLC40A1, CD69, AEBP1, NCF1, FCGBP, SYNJ2, GPR37L1, NKAP, SMA4, QDPR, PEX2, LIMS1, TTYH1, CHST3, CATSPER3,
ALDH6A1, LRRC58, MLKL, CNKSR3, MAP3K20, HMGCL, NKAPP1, ITPRIP, ZNF146, C1GALT1, TNS1, FCGRT, PI16, CXorf38, MMP14, ANTXR2, C18orf32, PON3, MESD, SORD, SFTPC, KXD1, MIR100HG, HIBCH, BCL2,
NKAIN4, SELENOP, SEPTIN7, CDH20, ZNF790, IFIH1, ZG16B, MYO10, PLOD3, ZNF705D, SLC3A2, PPIF, SASH3, DHTKD1, KLF3, SDSL, CLDN11, MTAP, UGT8, RABL3, CLN8, NSL1, SLC35E3, RSRP1, TMEM123,
FBXL7, MDM2, S100Z, TTLL11, C4A, JAM2, LOC401357, HMG20B, KIF13A, LAMA1, LIMD1, ECI2, STGC3, PKD2, MRPL40, LRRC8D, POU2AF1, NKX6-2, KIAA2013, ECHDC1, ARHGAP31, SNRPD2, NINJ1, GIMAP2, SLC43A3,
RPE65, HESX1, IFITM1, GPNMB, MRPL51, OMG, PLEKHH1, SBF2, MRAP, SLCO2B1, GALNT10, MANEA, ABL1, LAMA2, BACH1, SLC43A1, MGC24103, NIPAL4, TP53BP2, PLA2G5, ST3GAL4, CLMN, ALAD, TMEM31, DEF6,
CUEDC1, DLL1, TIPARP, MITF, SPATA13, H2BC6, GJB1, MRPS28, DCAF17, NT5DC1, CFL2, TMEM147, NCKAP1L, PPP1R3B, AGPAT3

Set: substantia nigra, pars reticulata, left
